Disease: Lymphangiomatosis
Species: Homo sapiens
Database: DisGeNET, all sources
UMLS: C0334102
Class: Disease or Syndrome

Score below 0.1, mostly text-mined (10):
GLA, NRAS, AKT1, NBEAP1, PIK3CA, PIK3CB, PIK3CD, PIK3CG, PTEN, POTEB
